GO term: phosphatidylinositol binding
Species: Homo sapiens
Database: Gene Ontology annotations
Description: Binding to an inositol-containing glycerophospholipid, i.e. phosphatidylinositol (PtdIns) and its phosphorylated derivatives.
Identifier: GO:0035091
Synonyms: phosphoinositide binding
Parent terms: is a anion binding
Aspect: molecular function
Evidence codes: IBA biological aspect of ancestor; IDA direct assay; IEA electronic annotation; IMP mutant phenotype; ISS sequence or structural similarity; NAS non-traceable author statement; TAS traceable author statement

Genes annotated directly (43):
- SFTPD (surfactant protein D): enables, IDA PMID:19265061
- GRAMD2A (GRAM domain containing 2A): enables, IDA PMID:29469807
- SNX16 (sorting nexin 16): enables, IDA PMID:12813048; IEA; IBA
- ITPR2 (inositol 1,4,5-trisphosphate receptor type 2): enables, IBA; IEA
- PHF12 (PHD finger protein 12): enables, IDA PMID:16893883
- PITPNA (phosphatidylinositol transfer protein alpha): enables, IMP PMID:14962392; IDA PMID:15522822; IDA PMID:16274224; IDA PMID:22822086; 2 more
- PITPNM1 (phosphatidylinositol transfer protein membrane associated 1): enables, IDA PMID:22822086; IBA
- ITPR3 (inositol 1,4,5-trisphosphate receptor type 3): enables, IBA; IEA
- APPL1 (adaptor protein, phosphotyrosine interacting with PH domain and leucine zipper 1): enables, IDA PMID:18034774; IEA
- SNX13 (sorting nexin 13): enables, IDA PMID:11729322; IEA; IBA
- ESYT2 (extended synaptotagmin 2): enables, IDA PMID:24847877; IBA
- NUMA1 (nuclear mitotic apparatus protein 1): enables, IDA PMID:24371089; IDA PMID:24996901
- FES (FES proto-oncogene, tyrosine kinase): enables, IDA PMID:19001085
- SNX12 (sorting nexin 12): enables, IDA PMID:22719997; IEA
- MCF2L (MCF.2 cell line derived transforming sequence like): enables, IDA PMID:15157669
- HIP1 (huntingtin interacting protein 1): enables, IDA PMID:14732715; IEA
- SH3YL1 (SH3 and SYLF domain containing 1): enables, IDA PMID:21624956; IBA
- HIP1R (huntingtin interacting protein 1 related): enables, IDA PMID:14732715; IEA
- SNX17 (sorting nexin 17): enables, IDA PMID:16712798; IEA
- APPL2 (adaptor protein, phosphotyrosine interacting with PH domain and leucine zipper 2): enables, IDA PMID:18034774; IEA
- GRB7 (growth factor receptor bound protein 7): enables, IDA PMID:12021278
- PXK (PX domain containing serine/threonine kinase like): enables, NAS PMID:16142408; IEA
- SNX9 (sorting nexin 9): enables, IDA PMID:18388313; IEA; IBA
- SNX5 (sorting nexin 5): enables, IDA PMID:15561769; IEA; ISS; IBA
- PITPNB (phosphatidylinositol transfer protein beta): enables, IDA PMID:16274224; IBA
- SLC9A3 (solute carrier family 9 member A3): enables, IDA PMID:35613257
- MTM1 (myotubularin 1): enables, IDA PMID:14722070
- C2CD2L (C2CD2 like): enables, IDA PMID:28209843; IBA
- PITPNC1 (phosphatidylinositol transfer protein cytoplasmic 1): enables, IDA PMID:22822086; IBA; IEA
- MITD1 (microtubule interacting and trafficking domain containing 1): enables, IMP PMID:23045692
- EXOC8 (exocyst complex component 8): enables, IDA PMID:14525976
- NCF1 (neutrophil cytosolic factor 1): enables, IDA PMID:12356722; IEA
- MAPT (microtubule associated protein tau): enables, TAS (causally upstream of signaling) PMID:28386764
- ING2 (inhibitor of growth family member 2): enables, IDA PMID:16893883
- CCDC88A (coiled-coil and HOOK domain protein 88A): enables, IDA PMID:16139227
- SNX4 (sorting nexin 4): enables, IMP PMID:17994011; IEA
- SNX1 (sorting nexin 1): enables, IDA PMID:15498486; IEA; IBA
- PASK (PAS domain containing serine/threonine kinase): enables, IDA PMID:21418524
- TULP3 (TUB like protein 3): enables, IDA PMID:20889716
- MYO1E (myosin IE): enables, IDA PMID:20860408
- SNX8 (sorting nexin 8): enables, IMP PMID:19782049; IEA
- BCAS3 (BCAS3 microtubule associated cell migration factor): enables, IDA PMID:33499712
- ITPR1 (inositol 1,4,5-trisphosphate receptor type 1): enables, ISS; IBA; IEA

Genes annotated directly: enables, IBA (7):
- PLEKHF1 (pleckstrin homology and FYVE domain containing 1)
- PARD3B (par-3 family cell polarity regulator beta)
- PITPNM2 (phosphatidylinositol transfer protein membrane associated 2)
- ESYT1 (extended synaptotagmin 1)
- ESYT3 (extended synaptotagmin 3)
- PLEKHF2 (pleckstrin homology and FYVE domain containing 2)
- PARD3 (par-3 family cell polarity regulator)

Genes annotated directly: enables, IEA (48):
ARHGAP32, ARHGAP33, DOK7, GGA1, GGA2, GGA3, HGS, HS1BP3, KIF16B, NCF1B, NCF1C, NCF4, NISCH, NOXO1, PIK3C2A, PIK3C2B, PIK3C2G, PLD1, PLD2, PXDC1, RPS6KC1, SBF2, SGK3, SH3PXD2A, SH3PXD2B,
SNX10, SNX11, SNX15, SNX20, SNX21, SNX22, SNX24, SNX27, SNX29, SNX3, SNX30, SNX31, SNX32, SNX6, SNX7, STAM, STAM2, TLN1, TOM1, TOM1L1, TOM1L2, ZCCHC14, ZCCHC2

Genes annotated directly: enables, IEA; IBA (6):
SNX25 SNX2 SNX18 SNX33 SNX14 SNX19

Genes annotated directly: enables, ISS; IEA (5):
FCHO2 INTU MREG RAG2 WDPCP

Genes annotated directly: enables, ISS (5):
- BLTP2 (bridge-like lipid transfer protein family member 2)
- FUZ (fuzzy planar cell polarity protein)
- SEPTIN12 (septin 12)
- TIPE3 (TNF alpha induced protein 8 like 3)
- TRPV1 (transient receptor potential cation channel subfamily V member 1)
